endoplasmic reticulum-Golgi intermediate compartment
Xenopus laevis, Gene Ontology annotations

A complex system of membrane-bounded compartments located between endoplasmic reticulum (ER) and the Golgi complex, with a distinctive membrane protein composition; involved in ER-to-Golgi and Golgi-to-ER transport.

Identifier: GO:0005793
Synonyms: EGTC; endoplasmic reticulum-Golgi transport container; ER-Golgi intermediate compartment; ER-Golgi transport container; ERGIC; pre-Golgi intermediate compartment
Parent terms: is a intracellular membrane-bounded organelle; part of cytoplasm
Child terms with annotated genes: endoplasmic reticulum-Golgi intermediate compartment membrane (33)
Aspect: cellular component
Evidence codes: IEA electronic annotation; ISS sequence or structural similarity

Genes annotated directly (2):
- yif1b.L (Yip1 interacting factor homolog B, membrane trafficking protein L homeolog): located in, ISS
- yif1b.S (Yip1 interacting factor homolog B, membrane trafficking protein S homeolog): located in, ISS; IEA

Genes annotated directly: located in, IEA (10):
- azin2.S (antizyme inhibitor 2 S homeolog)
- cplx3.L (complexin 3 L homeolog)
- lman1.L (lectin, mannose binding 1 L homeolog)
- lman1.S (lectin, mannose binding 1 S homeolog)
- mppe1.L (metallophosphoesterase 1 L homeolog)
- tmem203.S (transmembrane protein 203 S homeolog)
- trappc12.L (trafficking protein particle complex subunit 12 L homeolog)
- trappc12.S (trafficking protein particle complex subunit 12 S homeolog)
- trappc2.L (trafficking protein particle complex subunit 2 L homeolog)
- trappc2.S (trafficking protein particle complex subunit 2 S homeolog)

Further genes annotated to more specific terms (26):
sec22b.S, tmed5.L, vma21.L, tmed2.L, kdelr1.L, sec22b.L, tmed2.S, ergic3.S, ergic2.S, tmed7.S, plpp3.L, ergic1.L, tmed7.L, stx5.L, surf4.S, ergic1.S, kdelr1.S, tmed5.S, plpp3.S, stx5.S, tmed1.L, lamp5.S, vmp1.L, surf4.2.L, tmed1.S,
ergic3.L
